Set: RPMI-7951
Species: Homo sapiens
Database: Enrichr library DepMap WG CRISPR Screens Broad CellLines 2019
Set type: genes whose CRISPR knockout reduces the fitness of a cancer cell line
Resource: https://depmap.org/

Genes (284):
ABCG1, ABT1, ACD, ACOT12, ANKRD11, AP3B1, APC, ARF6, ARHGAP11B, ARHGEF7, ARMC5, ARMC6, ASPM, ATG4B, ATP5F1A, ATP5PB, BCCIP, BCL2L2, BET1, BLTP2, BOLA2, BORCS8, BRAF, BRAT1, BRD2,
BRD8, BRIP1, BTF3, C19orf25, C1orf74, C3orf38, CAND1, CARS2, CCDC137, CD2BP2, CDCA3, CDK12, CDK4, CEBPB, CERS2, CHTF18, CIT, CKAP2, CLCC1, CMIP, COA5, COA6, COG6, COPS9, COX11,
COX18, COX4I1, COX6A1, COXFA4, CPAMD8, CSDE1, CSH2, CTDNEP1, CYB5R4, DCAF6, DDA1, DDN, DERL2, DMRTA2, DNM1, DOCK7, DOLPP1, DPH1, DPH2, DPH5, DPPA2, DROSHA, EAF1, EAPP, EEF1E1,
EFR3A, ELMO2, ELOF1, ELOVL1, ENSA, EP300, EPC1, EPS8L3, EPSTI1, ESPN, FAM219A, FAM229A, FANCA, FANCF, FBXO7, FBXW11, FDX1, FRG1, GABPB2, GLRX3, GON4L, GPATCH1, GPHRA, GTF2H2, H2AC18,
H2BC15, H3C11, HEATR3, HNRNPA2B1, ILK, IMPDH1, INTS12, IPPK, ITGAV, ITGB5, KCTD10, KDSR, KIF20A, KIF20B, KIF22, KIF27, KLF6, KLHDC8A, KMT5A, KRT6A, KRTAP4-7, KRTAP9-4, KRTCAP2, LAMTOR1, LCE1E,
LCE3A, LCMT1, LCN10, LENG1, LLPH, LTB4R2, LUC7L2, MAP2K7, MAP3K7, MAPRE1, MARCHF5, MARCHF9, MARCKS, MATR3, MCRS1, MDM2, MED27, MED31, METTL23, MEX3A, MGAT1, MICOS13, MON2, MPV17L, MRM2,
MRPL37, MSL1, MT2A, MTRNR2L1, MYL6, MYO9B, NBPF15, NCOA5, NDUFA5, NDUFAF7, NDUFB2, NDUFB3, NDUFB7, NDUFB9, NDUFS1, NDUFS3, NDUFS8, NEMF, NFATC2IP, NFKB2, NRBF2, NSMCE4A, NSRP1, NUP58, NXT1,
OGFOD1, OR2A1, OR2A4, OR4N2, OVCA2, OXA1L, PABIR1, PALB2, PDCD6IP, PDS5A, PFDN4, PGPEP1, PI4KB, PPHLN1, PPME1, PPP2R2A, PRAMEF5, PRCC, PRDX1, PRODH, PSAT1, PTAR1, PTMA, PTTG1, PXN,
PYURF, QRICH1, RAC3, RAD1, RB1CC1, RBX1, RC3H1, RFC1, RITA1, RMND5A, RNF115, RNF31, RPL35A, RSAD1, SEPHS1, SET, SFR1, SGPP1, SLC38A2, SLC39A10, SLC44A3, SMAGP, SNRPB2, SPATA31A5, SPNS1,
SPTSSA, STN1, SUPT20H, SYT15, TADA1, TADA2B, TAF12, TAF4, TAF5L, TAF6L, TBC1D28, TEAD3, TEFM, TFAP2C, TFPT, TIGD1, TIPARP, TIPRL, TMEM82, TPM4, TRAF2, TRIT1, TSLIG1, TSSK4, TVP23C,
TWF1, TYMS, UBE2C, UBE2J2, UBE2O, UBE2Z, UBIAD1, UCHL5, UMPS, UPF3A, UQCC2, USE1, USP19, VCL, VDAC1, VPS16, VPS36, VPS39, WASHC3, WDR59, WDR83, WDTC1, YTHDF2, YWHAZ, ZBTB39,
ZBTB7A, ZDHHC7, ZEB2, ZFR, ZKSCAN5, ZNF143, ZNF335, ZNF622, ZNF638
